Organism: Homo sapiens
Source: GenCC gene-disease validity submissions

Genes (1):
- C1QBP (complement C1q binding protein): strong (autosomal recessive, Labcorp Genetics (formerly Invitae)) PMID:28498888 PMID:28942965; strong (autosomal recessive, G2P) PMID:28942965

Disease: combined oxidative phosphorylation deficiency 33
Identifier: MONDO:0054677
